Relations of Homo sapiens TNFSF14 in MSigDB transcription factor motif sets, through Pathway Commons

TNFSF14 has its expression controlled by CEBPA; CEBPB; SPI1.